# adenylyl-sulfate reductase (thioredoxin) activity

Organism: Pseudomonas aeruginosa PAO1
Source: Gene Ontology annotations
Aspect: molecular function
Evidence codes: EXP inferred from experiment; IEA electronic annotation

Catalysis of the reaction: AMP + sulfite + thioredoxin disulfide = 5'-adenylyl sulfate + thioredoxin.

Genes annotated directly (1):
- cysH (phosphoadenosine phosphosulfate reductase): enables, EXP PMID:10613872; EXP PMID:11940598; EXP PMID:16289027; IEA

Identifier: GO:0043866
Synonyms: AMP, sulfite:thioredoxin-disulfide oxidoreductase (adenosine-5'-phosphosulfate-forming); thioredoxin-dependent 5'-adenylylsulfate reductase activity
Parent terms: is a oxidoreductase activity, acting on a sulfur group of donors, disulfide as acceptor
